# Human Inh L1-2 SST CLIC6

Organism: Homo sapiens
Source: Enrichr library Allen Brain Atlas 10x scRNA 2021
Set type: marker genes of a cell type
Resource: https://portal.brain-map.org/

Up-regulated or higher (14):
- CDIN1 (CDAN1 interacting nuclease 1)
- DENND2B (DENN domain containing 2B)
- EYS (EGF-like photoreceptor maintenance factor)
- FANCL (FA complementation group L)
- GPR176 (G protein-coupled receptor 176)
- KLF3-AS1 (KLF3 antisense RNA 1)
- LOC105375485
- LOC392232
- MARCHF4 (membrane associated ring-CH-type finger 4)
- NEDD4 (NEDD4 E3 ubiquitin protein ligase)
- PANX1 (pannexin 1)
- PLPP5 (phospholipid phosphatase 5)
- RCAN1 (regulator of calcineurin 1)
- SLC49A4 (solute carrier family 49 member 4)

Down-regulated or lower (23):
- AK5 (adenylate kinase 5)
- BMPER (BMP binding endothelial regulator)
- BRINP3 (BMP/retinoic acid inducible neural specific 3)
- CACNA1B (calcium voltage-gated channel subunit alpha1 B)
- CACNA1E (calcium voltage-gated channel subunit alpha1 E)
- CACNA2D3 (calcium voltage-gated channel auxiliary subunit alpha2delta 3)
- CACNB2 (calcium voltage-gated channel auxiliary subunit beta 2)
- CHL1 (cell adhesion molecule L1 like)
- CPE (carboxypeptidase E)
- GRID2 (glutamate ionotropic receptor delta type subunit 2)
- GRIN2A (glutamate ionotropic receptor NMDA type subunit 2A)
- KCNH1 (potassium voltage-gated channel subfamily H member 1)
- MAGI3 (membrane associated guanylate kinase, WW and PDZ domain containing 3)
- MEIS2 (Meis homeobox 2)
- NEDD4L (NEDD4 like E3 ubiquitin protein ligase)
- NR2F2-AS1 (NR2F2 antisense RNA 1)
- PCDH9 (protocadherin 9)
- PDE4B (phosphodiesterase 4B)
- PLCL2 (phospholipase C like 2)
- PRR16 (proline rich 16)
- REEP1 (receptor accessory protein 1)
- SEZ6L (seizure related 6 homolog like)
- SORCS3 (sortilin related VPS10 domain containing receptor 3)
